Visual field defects
Homo sapiens, Enrichr library PheWeb 2019

Set type: genes mapped to variants associated with a trait
Resource: http://pheweb.sph.umich.edu/

Genes (17):
- AC016251.1
- AL355390.1
- ATP6AP1L (ATPase H+ transporting accessory protein 1 like (pseudogene))
- CLUL1 (clusterin like 1)
- CSK (C-terminal Src kinase)
- EPSTI1 (epithelial stromal interaction 1)
- HS6ST1 (heparan sulfate 6-O-sulfotransferase 1)
- KDM8 (lysine demethylase 8 (putative))
- MECOM (MDS1 and EVI1 complex locus)
- NINJ2 (ninjurin 2)
- PAK5 (p21 (RAC1) activated kinase 5)
- PLXNB3 (plexin B3)
- PPCDC (phosphopantothenoylcysteine decarboxylase)
- SCAMP5 (secretory carrier membrane protein 5)
- TBC1D4 (TBC1 domain family member 4)
- TM4SF18 (transmembrane 4 L six family member 18)
- TYMSOS (TYMS opposite strand RNA)
